# positive regulation of chronic inflammatory response (GO:0002678)

Organism: Mus musculus
Source: miEAA, GO Annotations indirect mature

microRNAs (2):
mmu-miR-1251-5p, mmu-miR-297a-5p
